Organism: Homo sapiens
Source: Enrichr library Rummagene transcription factors
Set type: gene sets mined from supplementary tables of open-access papers
Resource: https://rummagene.com/

Genes (1481):
NME8, TENM1, KCNJ10, SPRR2G, USH2A, ASS1, TMEM179, MAFB, DRC3, H4C11, FRMPD2, DLL3, DUSP4, UBL3, CAPN13, SLC44A3, ABCA1, BMAL2, PRR19, RAB37, RPL26, SELENOT, CNR1, RPH3A, CA8,
CDH11, NPY5R, SCEL, HES6, CPNE9, CR1, NEURL1B, CD226, PNMA8B, C1QTNF6, KANTR, HHEX, TIPE1, PCSK2, SOD3, INHBE, TRPC5, FTCD, JPH4, TMEM132B, RSPO4, LRRC63, WNT9B, RPL26L1, SAMD12,
SYT6, COL17A1, SAMD5, GOLT1A, H4C16, SLC34A3, LPAR3, ASPDH, SSX4B, PAX9, RFPL3, ECHDC2, LRRK1, TMEM62, IQSEC3, TFCP2L1, XKR6, RFPL2, CCN3, TMEM14C, TMEM170B, EDNRA, ORC5, AOC3, THBS4,
ELOVL7, TSPAN2, MATCAP2, PTN, SPAG6, FOXI1, F2RL1, FRZB, ANKRD13A, EPAS1, LRAT, ART5, LHFPL1, PWWP3B, ARHGEF4, OSBPL10, GFRA2, NIPAL1, GEMIN5, NCKAP1L, RELN, LGI2, CACNA1A, TMC5, ZCCHC18,
CDH23, ZNF628, MCTP2, HAPLN1, SSX8P, MYOCD, SLC24A3, ACSM4, HS6ST3, C3, DPYD, FAM216A, ALS2CL, ISG15, TMEM141, LRRC7, STK38L, FNDC4, POLE4, APOE, EBF2, SSUH2, CD109, ULBP2, ULBP3,
ATPAF2, TGFA, SCGB3A2, S100A10, CRYM, CCN4, APOL1, CYBRD1, SET, GSTA1, FGFR2, TMEM221, PDE1B, ALDH3A2, PSD2, CFC1B, NDUFAF2, DKK2, SLC46A3, ANKRD1, ARHGAP40, TBX2, CASD1, COL3A1, PKLR,
HS3ST2, PIP5K1B, STK26, ICAM1, OLFM1, NTRK2, DACH1, TNFAIP8, BICDL1, NRP2, RPEL1, AIF1, SNTB1, PDGFA, MX2, STYXL2, SLC7A14, TBX10, PAPPA, DEXI, ANKRD55, PRR16, IRX3, PTGES, DIRAS2,
BOLA2, QPCT, DCAF12L1, LOXHD1, MTUS1, CAPN12, SLC7A3, NCAM1, SLC52A1, NTRK3, DOCK8, SLC52A3, FSTL4, AKR1C2, RALYL, TTC4, CTNNA2, GCH1, MSX1, CMTM7, PRSS3, TFAP2B, FAM135B, DPF3, CDH12,
RHPN1, RAB25, SMIM24, ITGA7, RIMS4, PRSS51, PRELP, ITGA8, AMMECR1, PRKCQ, GALNT9, CCDC141, PAQR6, GREB1, CACFD1, LRIT2, SNAI1, FMN2, AJAP1, EPPK1, HMGN5, OSGIN1, CXXC5, ABCG1, ANKS1B,
PLEKHA7, RABAC1, FAM20A, HSD11B2, E2F2, MYH8, CHRNA3, C1GALT1, PHYHIPL, RIOX2, EXD1, RASGRP1, MYOM2, RUMY3, GALNT18, RAB40AL, KCNH7, AQP3, TAF1, PPFIBP2, SPACA6, MPPED2, EFNA1, IL17RA, IL33R,
TMEM14B, SLC16A7, SLC36A2, APOC1, BOLA2B, KCNF1, MANEA, SMIM26, NODAL, GBX1, SYT7, CDH3, PLEKHA6, TNS1, APOA2, GMCL2, PCDHA9, PXDC1, SP8, CST3, ATOSA, NQO1, ACKR3, DIAPH2, RUNX1,
RUMY2, RFK, SYT9, CYGB, SNAI2, PDE4D, LPL, ULBP1, FAAH, MPP7, NFAM1, CCL2, EYA4, DDIT4L, ABCC9, FAT4, KIF4B, GABRP, HSPG2, ISLR, PCSK1N, RGL1, PPP1R2, SLC5A12, SLC9A5,
TGFB2, ADAMTS17, GPR39, PIEZO1, GASK1A, MT3, RNF224, IGFL4, DLGAP2, COL4A5, TBR1, PPP1R2P1, NRIP3, NFASC, GRM1, GPRIN2, RASSF5, FIBIN, RIMBP3B, LAYN, TLE2, TCAP, PCDHGC3, SSX3, GAPT,
NALF2, CILK1, PLCL1, COL6A6, TPD52L1, CELF4, SOX21, CTCFL, H2AC8, WLS, GRIP2, PDGFD, SSX2B, MESP2, CPNE4, EMB, MX1, USH1G, CHST4, PTPRR, NLRP7, GDF3, CTNND2, IL23R, MYOT,
TLCD2, THSD7A, TLX2, PRSS3P2, SPRR2A, CSMD2, BCAT1, HNF1B, CRB2, TSHZ3, ARID5B, WSCD2, ST3GAL5, SLC25A10, PKP3, ARHGAP4, SYNDIG1, GLI1, C5, DGAT2, DGKI, MAMLD1, CSPG5, RPS24, AP4M1,
BCAS1, SERPINA1, BRINP1, COL6A5, ABHD3, PCDHA10, CNKSR3, ADK, H4C13, PDLIM1, MAPK11, LYPD5, C1QTNF1, CCDC182, GAL3ST1, MAGI2, OPCML, SYNJ1, PLAAT3, TMEM154, NME3, LOXL4, TLE1, IL9R, LSAMP,
H2BC18, ENG, ZCRB1, ELAVL2, CYRIA, CNNM1, EID2, ABCA5, LRIT3, CEBPA, MYO3A, EXOC1L, SLITRK6, RIMBP3C, IDUA, COL25A1, PABPC4L, UNC5A, BGN, NUDT4, PRRT2, CDC14C, CDKN2A, CPLX2, LURAP1L,
DYNLT5, CDC14B, MEIS1, CYBA, CA5A, CDH24, KIF1A, LRRC55, RPL12, FA2H, KCNS3, B3GAT2, ELFN1, CPXM2, SPRR2D, LLGL2, KREMEN2, SSTR1, CYP2C9, F2RL2, SEMA5B, STK31, KCNJ5, GATM, RAMAC,
PTGER4, PAG1, CAMK1G, SPNS1, SLC6A4, ADGRG3, GJA5, NRCAM, SLC24A2, COL18A1, ADCY10, DMBT1, PLPP4, OAS3, ZNF683, LINGO1, CRABP2, EML5, RCN3, PARD3B, STT3B, OVOL2, PLCG2, ITGB7, SP6,
RPRM, TMEM14DP, RGMB, NTS, IGFL2, EMID1, MYL9, PACSIN1, APOL4, ECHDC3, AACS, TMEM255B, STC1, NFATC4, PAPLN, FGF4, HEG1, KHDRBS2, FIBCD1, UNC79, ENTREP1, ACTG2, ME3, FEZ1, RCSD1,
IGFL3, NLRP2, CAMK2D, DSCAM, NEFM, UBE2QL1, RIBC2, EPS8, TUSC1, CREB5, PDK1, MYRIP, SPRR2E, ERMP1, ZC3H11A, PALM3, TRIM14, ATP1A2, CCDC170, DUSP14, MYOZ3, GRP, COL24A1, PGF, RGMA,
CENPV, ALPK2, MEGF11, ACSL1, TBX6, GLUD1, TEX101, CD44, RAB36, H4C15, IL1R1, GALM, MANSC1, ASPG, STAC2, EXOC6, SHOX2, NAPRT, GRM4, KCNK12, AFAP1L1, SLFN11, PADI2, PRKD1, SDK1,
NKX2-5, PDE1C, BTBD9, PPP1R3C, SCUBE1, CNTFR, TLE6, COX6B2, CDKN2B, PIGQ, GRIK4, GLUD2, VGLL2, PRSS1, SLCO5A1, HNRNPA1, RCOR3, APLN, SLC8A1, MAP1A, CCDC152, KITLG, ACOXL, ESRRG, ZSCAN5C,
ANGPT1, DAPK2, CYP3A5, GNG2, TNMD, ROBO2, PPFIA2, SLC37A1, CYP24A1, FOXA1, HSD17B14, MROH1, ZDHHC22, FZD5, PPP1R1B, EDA, LRRC61, FOXC1, BNC1, ADGRA1, ZDHHC1, KCNH1, KIF4A, EIF5AL1, GSTA5,
PGAM1, SLC5A9, DSCAML1, FGF11, PTTG1, LMX1A, ITPR1, DUSP9, HRH2, BLOC1S1, CLEC2D, SHE, NME1-NME2, PAQR5, ARSI, DMBX1, EGF, SIM1, TPGS1, MYO5C, VASN, NIBAN1, GFOD1, HHIPL2, KCNJ15,
SCHIP1, OR52A5, SEZ6L, NOS1, RTN1, H4C14, IGF2, ITIH2, H2BC5, RPE, TWIST2, DNAJA4, SSTR2, HOXD13, CCDC180, PRSS16, FOXF1, SOX17, HNRNPA1L2, DRC7, CLDN24, ITLN1, IVNS1ABP, PTGFR, TAFA2,
GMPR, PLXNA4, ADGRD1, CCDC34, CROT, RFPL1, LUZP2, CLVS2, IRAK4, NES, PCDHGB5, GLCE, SFN, ISM1, CNTN1, MGAT4A, ITGA4, AKR1B1, MTHFSD, TRADD, VIPR2, COLEC12, SLC40A1, MAL2, H4C9,
ADAMTS20, FBXL6, OAS1, AKR1C1, LIPG, HHLA1, SULF1, LRRC36, SLIT2, EIF5A, TMIE, KIF13B, PCDHB3, ANGPT4, WDR72, TMEM63A, GCK, CEBPD, CFC1, NIN, SLC36A3, IL17D, HID1, GDF10, OLFML2A,
ABCC4, ALDH1A1, PENK, KCNT1, SLC41A2, BRSK2, GRID2, CD177, TENM2, COMMD8, PAX6, WNT2B, CD274, DLL1, IRX5, ZEB2, B3GNT5, TMEM198, TK1, KCNE3, KLHL3, ILDR1, VIL1, EDN1, SKIDA1,
EPHA6, COL8A1, SEMA3C, MEGF6, VAMP1, MICAL2, SLC6A1, ANO5, TNFRSF11B, NTN5, ANO7, ONECUT2, MMP23B, FABP7, CYP39A1, EFNA5, GDAP1L1, DRD1, GRM3, CSNK2A3, MAFA, IRX1, TWIST1, CDH18, ENTREP2,
CERKL, CAMK2A, KCNQ5, FKBP1A, GPR137B, EPSTI1, ALK, ACRBP, DPP10, OLFML1, RAX, TMEM132E, LUM, MAP6, EPHA3, INPP4B, GATA2, KCNAB2, ENPP2, KCNIP1, SAMD4A, DGKG, RIPPLY1, RP1, CEBPE,
CFAP54, ADAMTS9, CCBE1, SEMA3D, RFPL4AL1, CRLF1, CYP1B1, MTSS1, ABLIM3, DNAAF8, SPHK2, DOCK5, GADD45G, SOX30, GABRG2, GMCL1, IL6, DKK1, DDR2, KAZN, TNFSF14, PTH1R, PTPN5, STARD9, GIPR,
ATP6V0D2, TMCC3, UGCG, LRATD2, PABPC3, IL1RAPL1, KCNH6, ETV3L, APOL3, VAX1, RUBCNL, IGFBP3, CXCR4, SLC16A10, IL20RA, HES1, RAB17, SNCG, TECRL, TMEM229A, PCP4L1, RASGRP3, LAPTM5, TPPP3, SFRP2,
NFIC, SLC16A14, ILK, USH1C, TLCD4, RHOV, KCNJ2, PRND, CHRNA1, SLCO2A1, MSH5, H4C5, RIMBP3, PCDH8, GPRC5C, RELL2, B3GNT2, BCAT2, MAN1C1, CLN3, KCNC1, RAI2, AGL, NPTX1, RASSF10,
SLC44A5, ZGRF1, PTTG2, GATA5, TUBA4A, PLAAT5, FMN1, PRSS2, INCA1, PDE2A, CTXND1, PPP1R9A, MAB21L2, CBR1, ADGRG7, CNIH3, NOXA1, SLC10A4, KCNV1, SSX6P, HOMER2, CENPF, SMAP2, PHYHIP, MEGF10,
H4C6, DTX1, PRR29, RUMY1, AKR1C3, SVEP1, CAMKMT, SERTAD4, CFAP46, BRDT, CBLN1, SORCS1, VAV3, ANTKMT, EGLN3, WNT4, TCF15, APLNR, OLR1, RAMACL, HEY2, GUCY1A1, GUCY1A2, IL20RB, TCERG1L,
TENT5C, HMGCLL1, PDGFRA, TRIM67, LMOD2, PHC3, CFTR, FGF3, H2AC4, SPINK1, E2F8, H4C12, MUC3B, CLTRN, GP6, HYPK, TMEM45B, RAB38, CPB1, IFFO2, ETV3, ARHGAP22, H4C4, GFY, DES,
IP6K3, SLC16A2, FAM50B, PODXL, MRAP2, ARHGAP9, S100A16, S100A13, PRIMA1, HS3ST1, FRMPD4, TNFSF9, BMP7, EIF2S3, PEX5L, SOX7, OCA2, SPRED1, WT1, NOD1, CSF1, EPB41L4A, NPY1R, HNMT, CD70,
TYW3, SLC9A3, PPIP5K1, CYP3A43, SHISAL2A, IL11, RCAN3, PCDHA7, SIX3, MUC3A, RAD51C, CD300E, KLHL13, PCTP, SLC25A12, DPP6, ZNF488, KIRREL2, GADD45B, LOXL3, ATP12A, GABRE, PCDHGC5, DKK4, ARFGEF3,
KLHL29, LGALS3BP, HMGA2, CREB3L1, PPP1R2B, EMP3, NR4A2, VEPH1, TNNT1, CACNA1C, MSRB3, TFEB, CACNA2D3, SOX9, GLT1D1, ALDH1A3, ZDHHC21, LRRC4C, LAMA4, DCPH1, NRG4, CNTN3, GATA4, HDC, RTL4,
PCDHGC4, GALNT14, NME2P1, ADAM32, ZDHHC15, COL4A1, ACP3, SLAMF1, PPARGC1B, NFIA, AKR1C4, ARHGDIG, NOSTRIN, MFSD6, NCOA7, RAMP2, TRH, RAB40B, ADAM19, FSTL5, HOXB3, CHRNB4, SLFN13, STXBP5L, GLRB,
PABPC1, CCDC78, CSDC2, KCTD19, CHST8, MPZ, CYP2C18, NGFR, NIPAL4, CPNE5, HECW1, SLAIN1, RNASE1, GSTA2, AGFG2, ENPEP, CSNK2A1, NEDD9, STX11, SOAT2, TMOD1, UGT8, KCNB1, MORC4, RWDD1,
DPEP1, ST6GALNAC3, LPAR6, TMEM255A, CHODL, CLDN3, VSIG1, DCC, ID2, SPTB, GEM, IGDCC3, ZSWIM5, PCDHGA11, SSX1, RGCC, FOLR1, CXCL6, FILIP1L, SLC49A3, LHFPL6, GPSM3, CRYZ, CPLX1, UNCX,
GDF6, SPINK5, CLDN2, ADAMTS15, MITF, KCNA5, RAPGEF5, TSLP, MYH11, MDGA2, RGS2, KCND2, PDGFRL, SLC30A4, RYR3, EFEMP1, GNB5, RCAN1, HRC, ITGA9, JAKMIP3, DCAF12L2, LMX1B, ZNF48, INHBB,
SETSIP, SSC5D, PIPOX, SARM1, COBLL1, STAT4, TXNIP, ADGRF4, JAG1, CXCL5, GCNT2, SHISA6, SPHKAP, PRAP1, FUT9, AQP11, IL34, CMKLR1, GABRA6, CSMD3, TUNAR, LEFTY2, GALNT10, BCL6B, CHP2,
RBFOX1, CALHM5, SPATA2L, FAM167A, MRPL22, ALX1, UNC13C, ARHGAP18, PORCN, RUMY4, GLIS3, DIO2, SERPINE2, PEG10, MNX1, PKHD1L1, GSTA3, MYO15B, ADGRG6, RFPL4A, FLRT2, IL1RAPL2, SORCS2, LRFN2, NPDC1,
COL13A1, CXCL14, ADAMTS2, FGFBP3, GATA3, SSX5, SOWAHD, EHHADH, KRT20, ICAM5, RAB40A, CFAP300, PPP1R14C, SLC52A2, FRRS1, PPP1R17, ATP10A, H4C1, TEK, KIFC3, ARHGAP28, EIF2S3B, PLEKHG4, S100Z, LMNTD1,
FBXL7, NGEF, ADAM12, GCKR, PYCARD, INSYN1, ABTB2, ERBB4, PDE4B, FMOD, LMO2, GYPC, ZNF385C, KLK6, IGFBPL1, RBM11, MYLK3, ACOT1, HIC1, POU2AF1, CYP2C19, TMC2, ZNF880, CD55, STMN2,
GJA4, ATP8B3, LRRN4, GNRH1, MATN3, SFTPD, SSX9P, HACD2, HAND1, MAF, ANPEP, CD52, MMP19, TRIM55, ABCD1, HMCN1, ZSCAN5A, CRB3, CCND2, THSD7B, PTCHD4, RHPN2P1, DENND2C, BHLHE22, NOD2,
CD248, SEMA3A, HPS5, RASSF7, POLB, CR1L, TAF1L, SLC25A48, PGAM4, IFT46, NELL1, PAMR1, MARCHF3, H4C2, CEBPZOS, RGS7BP, SIX2, SORBS2, HPCAL4, RASSF9, MGARP, GPR151, SLC17A7, ARRDC3, AMIGO2,
FGF9, SYNE3, GRIA1, OAF, TM7SF2, GPRIN1, LGR5, LYPD1, GREM2, TCEAL5, FRMPD2B, EVX1, NCR1, PCSK9, AMOT, KRT15, SPRR2F, STAMBPL1, TMEM38A, GNB3, DOCK3, JPH2, PAX7, CCDC33, MDGA1,
ITLN2, LMTK1, PRICKLE1, APOL2, SERPINF2, HNRNPA1L3, TFAP2D, GPR83, VWF, ZNF385A, STRA6, FZD8, CRIP3, DACT1, IFIT2, EFNB1, AARD, S1PR3, HTRA1, N4BP2L1, POSTN, SLITRK3, MTNR1A, FAM43A, LRIG1,
PCDHGB4, MACC1, NTM, ADGRG2, TSHZ1, UQCRH, TMEM14EP, RHOD, SPTBN5, HYDIN, SPRR2B, ABCA3, LIMS2, LRRC32, COL4A6, WNT5A, COL4A2, MRPL12, CDKN2C, KCNQ1, BCL6, PUS7L, HOXB13, PPP1R3E, DGKK,
PROM2, DRD5, EIF4EBP3, FBLN7, ADAM28, NPPB, IMPA1, RASGRF2, SSX4, FOXO1, SAPCD1, MESP1, FKBP1C, MACIR, PKNOX2, LGR6, ZFPM2, TULP1, GREM1, ANG, ELN, FANCL, LEFTY1, REEP2, TDRP,
FGF19, TMEM47, ST6GALNAC5, CACNB4, TMEM100, SPRY3, LEF1, SERPINB9, DACT3, CCDC81, TNFRSF1B, IGFBP6, LRRC8B, COL22A1, FHOD1, ITPKB, INPP4A, WSCD1, ACTN3, MN1, IK, ZSCAN5B, FAM184A, HNF4A, MYL11,
ZC3H11B, ST8SIA6, NOTCH4, STAC, SH3GL2, EGFL8, SHTN1, NME2, PCOLCE, RARB, NRG2, SLAMF7, CASZ1, LDB2, CTNNA3, GPC5, SYT10, PDGFC, ELAVL4, BEST1, MMP15, DNAH5, LBH, LRRC15, ACOT2,
CCDC177, PLAU, MGLL, NGF, GRAP2, SSX7, ARMC7, PTMA, NID2, DIO3, NLRP12, CRABP1, RAPGEF3, PDE11A, SNX10, KSR2, CXCL12, IGFBP7, CAPN11, FOXA3, TRIL, ENPP4, CRHBP, VCAM1, H4C3,
CASQ2, PPM1K, PTTG3P, WFDC2, KCNA4, TMEM178B, CACNA1G, SMOC2, GPX5, ZSCAN5DP, CDK3, PHOSPHO1, CRX, FLT1, CORO2B, ZNF25, TDRD7, NUP210, H4C8, SERAC1, DKK3, OTUD7A, TNNC1, LTBR, IER5L,
REPS2, PLD5, COL5A3, RHPN2, NKX6-1, KCNH8, AIRE, ALDH1L2, UQCRHL, PLCB1, AGBL4, SSX2, BPIFB4, CTSF, SHD, BSPRY, ZCCHC12, ISLR2, ATF5, COBL, CA12, PANX2, ATP6V0E2, KIAA0319, PIEZO2,
ADRB2, L3MBTL4, ZMAT4, HCN4, RNF125, ACTA1

Set: PMC6335596-mmc2.xlsx-RNA-seq Day 3 GATA6 Het-Genes Significantly Differentially Expressed Between H9 And GATA6 4Ins At Day 3 In RNA-seq GATA6
Study: PMC6335596
